RFX6 (Homo sapiens): relations recorded in MSigDB transcription factor motif sets

RFX6 has its expression controlled by TFAP2A; TFAP2C.